Set: coenzyme biosynthetic process (GO:0009108)
Species: Caenorhabditis elegans
Database: WormEnrichr library GO Biological Process GeneRIF
Set type: genes linked to the term through PubMed papers that mention both

Genes (9):
acox-1.1, acox-1.2, agxt-1, cblc-1, clk-1, daf-16, nduf-7, skn-1, umps-1
